# Oxoglutarate/iron-dependent dioxygenase

Organism: Homo sapiens
Source: Harmonizome dataset InterPro Predicted Protein Domain Annotations
Set type: protein domain
Association: protein-protein domain associations by sequence similarity to domain signatures
Measurement: association by computational motif search

Genes (22):
- ALKBH1 (alkB homolog 1, histone H2A dioxygenase)
- ALKBH2 (alkB homolog 2, alpha-ketoglutarate dependent dioxygenase)
- ALKBH3 (alkB homolog 3, alpha-ketoglutarate dependent dioxygenase)
- ALKBH4 (alkB homolog 4, lysine demethylase)
- ALKBH6 (alkB homolog 6, nucleotide demethylase)
- ALKBH8 (alkB homolog 8, tRNA methyltransferase)
- EGLN1 (egl-9 family hypoxia inducible factor 1)
- EGLN2 (egl-9 family hypoxia inducible factor 2)
- EGLN3 (egl-9 family hypoxia inducible factor 3)
- OGFOD1 (2-oxoglutarate and iron dependent oxygenase domain containing 1)
- OGFOD2 (2-oxoglutarate and iron dependent oxygenase domain containing 2)
- OGFOD3 (2-oxoglutarate and iron dependent oxygenase domain containing 3)
- P3H1 (prolyl 3-hydroxylase 1)
- P3H2 (prolyl 3-hydroxylase 2)
- P3H3 (prolyl 3-hydroxylase 3)
- P4HA1 (prolyl 4-hydroxylase subunit alpha 1)
- P4HA2 (prolyl 4-hydroxylase subunit alpha 2)
- P4HA3 (prolyl 4-hydroxylase subunit alpha 3)
- P4HTM (prolyl 4-hydroxylase, transmembrane)
- PLOD1 (procollagen-lysine,2-oxoglutarate 5-dioxygenase 1)
- PLOD2 (procollagen-lysine,2-oxoglutarate 5-dioxygenase 2)
- PLOD3 (procollagen-lysine,2-oxoglutarate 5-dioxygenase 3)

Link: https://www.ebi.ac.uk/interpro/entry/IPR005123
